Organism: Homo sapiens
Source: Harmonizome dataset TargetScan Predicted Nonconserved microRNA Targets
Set type: microRNA
Association: target gene-microRNA associations predicted using nonconserved miRNA seed sequences
Measurement: association by computational motif search

Genes (221):
RHD, SLCO6A1, NUP93, CCDC97, BCL10, FOXJ2, MROH9, BEST4, EXOC6, MEIOB, RAB2A, ANXA2R, RARRES1, C14orf39, SCEL, PDCD2L, TDRP, ADGRF1, SCML1, TM4SF20, ALDH2, SAMHD1, TRPC5OS, ZFAND1, CCNA1,
LYPLAL1, FAM169BP, EEPD1, TOPBP1, UGT2A3, HACE1, PNPLA1, L3MBTL4, YY2, FAM24A, TM4SF1, PCMTD2, PRG4, SCML2, RCHY1, ATG12, PMPCB, ASB2, HNRNPA2B1, TNFSF9, PGBD2, PPP1R2, ECT2L, CPE, TPP2,
KIAA0408, SLC4A8, NUCKS1, ELOVL2, LRRC8B, WDR64, DLD, TSEN15, MTCL3, ABCG5, RGS22, RGS1, DEPDC4, GNRHR, SPA17, CALHM5, MTBP, RGPD6, MMP21, ZFY, ARHGEF12, STAT1, CCSER1, SLC26A11, RGPD8,
CEP112, ZNF277, PARP15, TEPSIN, ZNF529, CDHR1, NDUFC2, RGPD5, GATA5, DLGAP1, FUCA1, TCF24, SH3YL1, PTPN20, TVP23B, COMMD2, SELENOS, SHISA3, MYOZ2, IKBIP, CRB1, SNX16, ZCRB1, CLASP2, SPTLC3,
DOK5, PRDM13, GK, LRRC17, PRLR, EEF1A1, OSGEPL1, KIF11, DSP, GPR19, ZNF711, BOD1L1, CDC7, FLVCR1, MAP3K15, QRFPR, SP4, HTR1F, ALG10, IQCB1, HDAC9, RNF213, MIMS2, FMR1NB, TRAF3IP2,
MRI1, MYO1H, PHLDB2, MTHFD2L, LIMS1, PATL2, ZFP91, HAO1, AR, EYS, KIAA1328, MOB3B, ZNF547, IL7, RPGRIP1L, VCPKMT, CEP170, RTCB, CFDP1, FLJ44635, PHIP, NDUFA9, OR11A1, TBC1D30, NCEH1,
SMIM15, RPUSD4, MS4A7, SNRNP48, TMEM86A, RTKN2, EIF5, SNIP1, ENPP5, TLL1, KLHL29, FCN1, CCL16, PAQR9, DLGAP2, IRAK1BP1, GCG, RANBP2, CCN3, WDR26, DIXDC1, SLC30A2, NCAM2, SMDT1, CPSF6,
CLEC2D, MICB, SCARA3, ANKRD20A4P, DYNLT2, ANKRD20A1, LRRK2, DAPP1, CHI3L1, PLA2G12A, TOMM20, HOXA1, SLC35G2, BRIP1, TRAPPC6B, TGDS, CPSF2, ANKRD20A2P, DBT, LYRM7, FAN1, ESF1, DMD, USP22, PAXBP1,
TMEM87B, PYROXD1, TRA2B, TMEM35A, SERINC3, CCDC14, LPCAT2, ZFP1, RNF168, DIPK1A, SETD3, PDGFA, SLC25A21, ZNF566, RUNX2, FYRD1, CRBN, PLIN3, C10orf90, C8orf34, ARHGAP29

Set: hsa-miR-30e
Link: http://www.targetscan.org/cgi-bin/targetscan/vert_70/targetscan.cgi?mirg=hsa-miR-30e
